regulation of defense response to virus by host
Gallus gallus, Gene Ontology annotations

Any host process that modulates the frequency, rate, or extent of the antiviral response of a host cell or organism.

Identifier: GO:0050691
Synonyms: host regulation of antiviral response; regulation by host of antiviral response
Parent terms: is a regulation of defense response to virus
Child terms with annotated genes: positive regulation of defense response to virus by host (12); negative regulation of defense response to virus by host (2)
Aspect: biological process
Evidence codes: IMP mutant phenotype

Genes annotated directly (1):
- GH (growth hormone): involved in, IMP PMID:11470922

Further genes annotated to more specific terms (14):
- IL12B (interleukin 12B)
- CGAS (cyclic GMP-AMP synthase)
- SELENOK (selenoprotein K)
- STAT1 (signal transducer and activator of transcription 1)
- ZC3H12A (zinc finger CCCH-type containing 12A)
- ZDHHC1 (zinc finger DHHC-type containing 1)
- DTX3L (deltex E3 ubiquitin ligase 3L)
- TOMM70 (translocase of outer mitochondrial membrane 70)
- TMEM173 (transmembrane protein 173)
- PARP9 (poly(ADP-ribose) polymerase family member 9)
- MUL1 (mitochondrial E3 ubiquitin protein ligase 1)
- PTPN22 (protein tyrosine phosphatase non-receptor type 22)
- SIN3A (SIN3 transcription regulator family member A)
- TARBP2 (TARBP2, RISC loading complex RNA binding subunit)
